Phenotype: abnormal fluid regulation
Species: Mus musculus
Database: Mouse Genome Informatics, Mammalian Phenotype annotations of single-gene genotypes
Description: any anomaly in the control of intracellular and/or extracellular fluid
Identifier: MP:0001784
Parent terms: is a abnormal homeostasis
Child terms with annotated genes: increased salivation (3); decreased salivation (16); dehydration (81); edema (622); impaired skin barrier function (67); polyhydramnios (3); abnormal renal water reabsorption (6); oligohydramnios (1); abnormal amniotic fluid composition (8); hydropic allantois (3); abnormal pulmonary alveolar fluid clearance (1); effusion (164)
Further genes annotated only to more specific terms: 858

Genes whose perturbation gives this phenotype (15):
- Adgrg2 (adhesion G protein-coupled receptor G2): Adgrg2<tm1Bend>/Y PMID:15367682
- Tgfb1 (transforming growth factor, beta 1): Tgfb1<tm1Mki>/Tgfb1<tm1Mki> PMID:23503843
- Tgif1 (TGFB-induced factor homeobox 1): Tgif1<tm1.1Caw>/Tgif1<tm1.1Caw> PMID:23459932
- Cftr (CF transmembrane conductance regulator): Cftr<tm1Kth>/Cftr<tm1Kth> PMID:7560099
- Nfat5 (nuclear factor of activated T cells 5): Nfat5<tm1Rao>/Nfat5<tm1Rao> PMID:14983020
- Aqp5 (aquaporin 5): Aqp5<tm1Amn>/Aqp5<tm1Amn> PMID:11290736
- Aqp8 (aquaporin 8): Aqp8<tm1Ask>/Aqp8<tm1Ask> PMID:15647389; Aqp8<tm1Ask>/Aqp8<tm1Ask> PMID:21117174
- Pkd1 (polycystin 1, transient receptor potential channel interacting): Pkd1<tm2.1Ggg>/Pkd1<tm2.1Ggg> PMID:15579506
- Trpv4 (transient receptor potential cation channel, subfamily V, member 4): Trpv4<tm1Rck>/Trpv4<tm1Rck> PMID:14581612
- Aqp4 (aquaporin 4): Aqp4<tm1Ask>/Aqp4<tm1Ask> PMID:10655103
- Slc27a4 (solute carrier family 27 (fatty acid transporter), member 4): Slc27a4<tm1Wsr>/Slc27a4<tm1Wsr> PMID:12821645
- Lpar4 (lysophosphatidic acid receptor 4): Lpar4<tm1Sati>/Y PMID:20713964; Lpar4<tm1Sati>/Lpar4<tm1Sati> PMID:20713964
- Cd63 (CD63 antigen): Cd63<tm1Psa>/Cd63<tm1Psa> PMID:19075008
- Slc12a1 (solute carrier family 12, member 1): Slc12a1<tm1Tkh>/Slc12a1<tm1Tkh> PMID:10779555
- Snta1 (syntrophin, acidic 1): Snta1<tm1Scf>/Snta1<tm1Scf> PMID:12578959
